Rheumatoid vasculitis
Homo sapiens, Enrichr library Rare Diseases AutoRIF Gene Lists

Set type: genes associated with a disease
Resource: https://amp.pharm.mssm.edu/geneshot/

Genes (115):
- ABO (ABO, alpha 1-3-N-acetylgalactosaminyltransferase and alpha 1-3-galactosyltransferase)
- ACE (angiotensin I converting enzyme)
- ACR (acrosin)
- ADA (adenosine deaminase)
- AFP (alpha fetoprotein)
- AGA (aspartylglucosaminidase)
- AHR (aryl hydrocarbon receptor)
- BAD (BCL2 associated agonist of cell death)
- BCR (BCR activator of RhoGEF and GTPase)
- C2 (complement C2)
- C3 (complement C3)
- C4A (complement C4A (Chido/Rodgers blood group))
- C4B (complement C4B (Chido/Rodgers blood group))
- C5 (complement C5)
- C6 (complement C6)
- C9 (complement C9)
- CAD (carbamoyl-phosphate synthetase 2, aspartate transcarbamylase, and dihydroorotase)
- CALCA (calcitonin related polypeptide alpha)
- CCL2 (C-C motif chemokine ligand 2)
- CCR5 (C-C motif chemokine receptor 5)
- CD177 (CD177 molecule)
- CD19 (CD19 molecule)
- CD22 (CD22 molecule)
- CD28 (CD28 molecule)
- CD34 (CD34 molecule)
- CD4 (CD4 molecule)
- CD40 (CD40 molecule)
- CD44 (CD44 molecule (IN blood group))
- CD5 (CD5 molecule)
- CD63 (CD63 molecule)
- CD68 (CD68 molecule)
- CD86 (CD86 molecule)
- CHIA (chitinase acidic)
- CIC (capicua transcriptional repressor)
- COIL (coilin)
- CR1 (complement C3b/C4b receptor 1 (Knops blood group))
- CRP (C-reactive protein)
- CSF3R (colony stimulating factor 3 receptor)
- CTLA4 (cytotoxic T-lymphocyte associated protein 4)
- CX3CL1 (C-X3-C motif chemokine ligand 1)
- CX3CR1 (C-X3-C motif chemokine receptor 1)
- DR1 (down-regulator of transcription 1)
- EED (embryonic ectoderm development)
- FAS (Fas cell surface death receptor)
- FASLG (Fas ligand)
- FOXP3 (forkhead box P3)
- GAN (gigaxonin)
- GCA (grancalcin)
- GPI (glucose-6-phosphate isomerase)
- HLA-A (major histocompatibility complex, class I, A)
- HLA-B (major histocompatibility complex, class I, B)
- HLA-C (major histocompatibility complex, class I, C)
- HLA-DQA1 (major histocompatibility complex, class II, DQ alpha 1)
- HLA-DQB1 (major histocompatibility complex, class II, DQ beta 1)
- HLA-DRA (major histocompatibility complex, class II, DR alpha)
- HLA-DRB1 (major histocompatibility complex, class II, DR beta 1)
- HLA-DRB5 (major histocompatibility complex, class II, DR beta 5)
- HMGB1 (high mobility group box 1)
- HP (haptoglobin)
- ICAM1 (intercellular adhesion molecule 1)
- IDE (insulin degrading enzyme)
- IL10 (interleukin 10)
- IL17C (interleukin 17C)
- IL1RN (interleukin 1 receptor antagonist)
- IL2 (interleukin 2)
- IL21 (interleukin 21)
- IL21R (interleukin 21 receptor)
- IL32 (interleukin 32)
- IL33 (interleukin 33)
- IL6 (interleukin 6)
- INA (internexin neuronal intermediate filament protein alpha)
- ITCH (itchy E3 ubiquitin protein ligase)
- KIR2DL2 (killer cell immunoglobulin like receptor, two Ig domains and long cytoplasmic tail 2)
- KIR2DL3 (killer cell immunoglobulin like receptor, two Ig domains and long cytoplasmic tail 3)
- KIR2DS2 (killer cell immunoglobulin like receptor, two Ig domains and short cytoplasmic tail 2)
- KIT (KIT proto-oncogene, receptor tyrosine kinase)
- KL (klotho)
- KY (kyphoscoliosis peptidase)
- LDLR (low density lipoprotein receptor)
- LIPA (lipase A, lysosomal acid type)
- MAK (male germ cell associated kinase)
- MAL (mal, T cell differentiation protein (MAL blood group))
- MEFV (MEFV innate immunity regulator, pyrin)
- MIP (major intrinsic protein of lens fiber)
- MPG (N-methylpurine DNA glycosylase)
- MPO (myeloperoxidase)
- MTHFR (methylenetetrahydrofolate reductase)
- NGF (nerve growth factor)
- NOS2 (nitric oxide synthase 2)
- PAH (phenylalanine hydroxylase)
- PIP (prolactin induced protein)
- PML (PML nuclear body scaffold)
- POMC (proopiomelanocortin)
- PTGS2 (prostaglandin-endoperoxide synthase 2)
- PTPN22 (protein tyrosine phosphatase non-receptor type 22)
- PTS (6-pyruvoyltetrahydropterin synthase)
- PTX3 (pentraxin 3)
- RHD (Rh blood group D antigen)
- RHO (rhodopsin)
- RO60 (Ro60, Y RNA binding protein)
- S100A12 (S100 calcium binding protein A12)
- S100A8 (S100 calcium binding protein A8)
- S100A9 (S100 calcium binding protein A9)
- SCD (stearoyl-CoA desaturase)
- SRC (SRC proto-oncogene, non-receptor tyrosine kinase)
- SRI (sorcin)
- SSB (small RNA binding exonuclease protection factor La)
- TG (thyroglobulin)
- TLE5 (TLE family member 5, transcriptional modulator)
- TNF (tumor necrosis factor)
- TNFSF13B (TNF superfamily member 13b)
- TNN (tenascin N)
- TTPA (alpha tocopherol transfer protein)
- VCAM1 (vascular cell adhesion molecule 1)
- VWF (von Willebrand factor)
